Set: Highly calcium permeable postsynaptic nicotinic acetylcholine receptors
Species: Homo sapiens
Database: Harmonizome dataset Reactome Pathways 2024
Link: https://reactome.org/PathwayBrowser/#/R-HSA-629594
Set type: pathway
Association: protein-pathway associations from curated pathways
Measurement: association by literature curation

Genes (11):
CHRNA1, CHRNA2, CHRNA3, CHRNA4, CHRNA5, CHRNA6, CHRNA7, CHRNA9, CHRNB2, CHRNB3, CHRNB4
